Organism: Canis lupus familiaris
Source: Gene Ontology annotations
Aspect: biological process
Evidence codes: IEA electronic annotation

Genes annotated directly (2):
- PLCG2 (phospholipase C gamma 2): involved in, IEA
- SYK (spleen associated tyrosine kinase): involved in, IEA

Further genes annotated to more specific terms (5):
KLRD1, LOC119866326, A0A8I3PNS2, A0A8I3PXC6, LOC100683252

GO term: cellular response to lectin
Any process that results in a change in state or activity of a cell (in terms of movement, secretion, enzyme production, gene expression, etc.) as a result of a lectin stimulus. A lectin is a carbohydrate-binding protein, highly specific for binding sugar moieties.
Identifier: GO:1990858
Parent terms: is a response to lectin
Child terms with annotated genes: stimulatory C-type lectin receptor signaling pathway (7)
